interleukin-1 receptor antagonist deficiency
Rattus norvegicus, Alliance of Genome Resources disease annotations

An autoinflammatory disease characterized by joint swelling and pain, pustular rash, oral mucosal lesions, and fetal distress that has material basis in homozygous mutation in the IL1RN gene on chromosome 2q14.

Identifier: DOID:0061225
Synonyms: autoinflammatory disease due to interleukin-1 receptor antagonist deficiency; Chronic recurrent multifocal osteomyelitis 2, with periostitis and pustulosis; CRMO2; deficiency of interleukin(IL)-1 receptor antagonist; Deficiency of Interleukin-1 Receptor Antagonist; deficiency of interleukin-1 receptor antagonist (DIRA)
Parent terms: is a autosomal recessive disease; is a chronic recurrent multifocal osteomyelitis; is a Hereditary Autoinflammatory Diseases; is a periostitis
Evidence codes: IEA electronic annotation

Associated genes (1):
- Il1rn (interleukin 1 receptor antagonist): implicated via orthology, IEA based on IL1RN (Hsa)
